# HSC4

Organism: Homo sapiens
Source: Harmonizome dataset CCLE Cell Line Gene CNV Profiles
Set type: cell line
Association: gene-cell line associations by copy number variation of gene across cell lines
Measurement: copy number variation by microarray

A immortal human tongue-derived cell line cell that has the characteristics: Human tongue squamous cell carcinoma derived cell line. TKG0489 (Deposited from Tohoku Univ.). (Cell Line Ontology, CLO_0051567)

High copy number (635):
EIF2S1 TMEM229B CCDC196 GPHN PLEK2 GARIN2 WDR89 ATP6V1D PCNX1 LOC145474 SNORD56B SIPA1L1 ZFYVE1 DCAF4 RBM25 DPF3 PPP2R5E RDH11 VTI1B PIGH ARG2 RDH12 ZFYVE26 PLEKHH1 PALS1
SGPP1 SYNE2 ESR2 RAD51B BMP4 ZBTB25 AKAP5 TEX21P ZBTB1 HSPA2 MTHFD1 PPP1R36 PSEN1 DAAM1 PSMA3-AS1 PPM1A PSMA3 ARID4A PCNX4 JKAMP TOMM20L DHRS7 TIMM9 DACT1 GPR135
L3HYPDH KIAA0586 SIX1 SIX6 SIX4 C14orf39 SLC38A6 TRMT5 MNAT1 CDC50B SERTAD4BP HIF1A-AS2 SNAPC1 HIF1A PRKCH RGS6 SI LINC03033 KCNH5 GPHB5 RHOJ ACTR10 NAA30 CCDC198 CCDC175
AP5M1 ARMH4 EXOC5 TMEM260 OTX2 OTX2-AS1 SYT16 PELI2 RTN1 SLC35F4 SLC10A1 TTC9 MED6 ADAM20P1 ADAM20 ADAM21 MAP3K9 SYNJ2BP ADAM21P1 COX16 SYNJ2BP-COX16 SLC8A3 SMOC1 CCDC177 LOC100289511
SRSF5 MIR4489 SIPA1 MIR4690 RELA PCNX3 ZNRD2 FAM89B ZNRD2-DT KCNK7 MAP3K11 EHBP1L1 KAT5 RNASEH2C SNX32 CFL1 MUS81 BANF1 CST6 CATSPER1 EIF1AD EFEMP2 FIBP CCDC85B CTSW
OVOL1 FOSL1 C11orf68 DRAP1 ERH SLC39A9 GALNT16 DCAF5 SUSD6 MIR612 NEAT1 FRMD8 LTBP3 SCYL1 SLC25A45 TIGD3 MALAT1 DPF2 AP5B1 SART1 TSGA10IP ACTN1 SF3B2 GAL3ST3 RIN1
B3GNT1 BRMS1 SLC29A2 CD248 MIR139 PDE2A CDC42EP2 PLEKHD1 EXD2 ZFP36L1 MIR876 KLC2 RAB1B ARAP1 ATG16L2 STARD10 MIR4692 LOC100506321 MIR4706 CHURC1 GPX2 RAB15 PLEKHG3 SPTB MIR4708
FUT8-AS1 FUT8 AGMO DDHD1 NPAS4 MRPL11 MIR873 YIF1A CNIH2 PACS1 TMEM151A LGALS3 DLGAP5 MIR5580 FNTB MAX CHURC1-FNTB KTN1-AS1 KTN1 LINC00520 TBPL2 RPL13AP3 ATG14 FBXO34 ACTN3
CCDC87 CTSF ZDHHC24 BBS1 FOLR3 FOLR1 PHOX2A INPPL1 FOLR2 MAPK1IP1L CNIH1 CGRRF1 GMFB CDKN3 LAMTOR1 ANAPC15 MIR4308 SAMD4A GCH1 WDHD1 SOCS4 COA4 MRPL48 PAAF1 PLEKHB1
LIPT2 KCNE3 MIR4696 DNAJB13 POLD3 RNF169 XRRA1 CLPB RBM4B SPTBN2 PELI3 DPP3 P2RY6 P2RY2 RELT LRTOMT MIR3165 RAB6A PPME1 UCP2 CHRDL2 NEU3 SPCS2 SLC15A5 TPBGL
EMSY LOC283214 RCE1 LRFN4 TOP6BL FAM168A RBM14 CCS RBM14-RBM4 RBM4 IL18BP RNF121 NUMA1 UCP3 PGM2L1 SMYD3 TENM4 MIR326 ARRB1 LRRC32 FHL2 WNT11 LOC100129216 SERPINH1 MOGAT2
MAP6 SYT12 THAP12 ARHGEF17 RFX3 C2CD3 OR2AT4 NARS2 SLCO2B1 DEFB108B FAM86C1P COXFA4 GDPD5 C11orf86 FCHSD2 TSKU GUCY2EP UVRAG PRPS1L1 SNX13 SNORD15A KLHL35 SNORD15B RPS3 RHBDF1
MYO7A GDPD4 CAPN5 OMP B3GNT6 LOC100133315 SP4 RHOD RPL23P8 DGAT2 SP8 PC ABCB5 SCIN P4HA3 FERD3L TMEM106B ARL4A TMEM196 CDCA7L PHF14 FAM86C2P TWIST1 PER3P1 FMN2
MACC1-AS1 MACC1 ACER3 AKAP6 CLNS1A AQP11 RAPGEF5 MIR3146 POLR1F VAV3-AS1 ITGB8 PAK1 USP35 DNAH11 AAMDC RSF1 NUDT8 THSD7A CRPPA-AS1 GAB2 UNC93B1 BZW2 VWDE DGKB THRSP
ALG8 NDUFC2 NDUFC2-KCTD14 KCTD14 KCNA3 KCTD21 SSH3 ANKRD13D GRK2 INTS4 MEOX2 TBX10 ACY3 ALDH3B2 PRMT6 TSPAN13 NDUFS8 TCIRG1 MIR4691 ALDH3B1 AHR SOSTDC1 ANKMY2 KMT5B RBM15
LOC440600 AGR2 C11orf24 LAMTOR5 SLC16A4 AP5Z1 MIR4656 PROK1 FOXK1 POLD4 KDM2A CARNS1 PPP1CA TBC1D10C CYMP KCNA2 KCNA10 ZDHHC4 HDAC9 ZNF853 INTS15 ZNF12 KCNC4 LRRC72 SLITRK3
PSMG3-AS1 TFAMP1 PSMG3 NPY CRPPA OSBPL3 AGR3 LRP5 GSDME CLCF1 LOC100130987 PALS2 PTPRCAP RPS6KB2 CORO1B GPR152 RAD9A GRID2IP FAM220A RAC1 KDELR2 DOC2GP MIR339 CHKA NUP42
CYTH3 PMS2CL MICALL2 KRTAP5-8 KRTAP5-7 RNF216P1 RADIL PAPOLB RBAKDN RBAK-RBAKDN RBAK MMD2 INTS1 TMEM184A MAFK FAM221A CCDC126 CLK2P1 RPS2P32 TRA2A MALSU1 GPNMB IGF2BP3 NBPF4 DAGLB
MRM2 NUDT1 CYCS CARD11 NPVF SNX8 SPMIP4 LOC100506178 IL6 TOMM7 AIMP2 EIF2AK1 USP42 BMPR2 CDK2AP2 CABP2 AIP PITPNM1 CABP4 TMEM134 ELFN1 MIOS SNORD93 RPA3 MIR4655
GPR146 NDUFV1 OCM GSTP1 GPER1 DKFZp434L192 UMAD1 SLC29A4 EIF3B HYCC1 NADSYN1 CHST12 KRTAP5-9 KRTAP5-11 KRTAP5-10 ZNF815P ZFAND2A FLJ44511 PDGFA UNCX BRAT1 NTNG1 AMZ1 TTYH3 CSF1
C1GALT1 WIPI2 SLC6A17 UBL4B ALX3 STRIP1 LOC650226 KLHL7 DHCR7 GLCCI1 MIR4648 LFNG TNRC18 RNF216-IT1 MAD1L1 FLJ42102 GET4 AHCYL1 EPS8L3 GSTM3 ADAP1 LOC442497 FOXL3-OT1 SUN1 DNAAF5
PRKAR1B POLRMT HCN2 RNF126 FGF22 BSG MLLT10P1 VAV3 ICA1 FAM20C KLHL7-DT PPP6R3 AKNAD1 ANKRD30BL COL28A1 MIR663B PHKG1 SUMF2 ACTB FSCN1 FBXL18 MIR589 GPR61 GZMM SYPL2
CYB561D1 ATXN7L2 GNAI3 AMIGO1 LOC100131257 CDC34 RNF216 HENMT1 PRSS57 FSTL3 EEIG2 PMS2 IQCE NXPH1 SPATA42 GSTM4 GPSM2 MIR3147 CHLSN C2CD4C NUPR2 CHCHD2 STK31 ZNF479 GUSBP10
PSMA5 CYP2W1 CCT6A SNORA15 PSPH NIPSNAP2 SEPTIN14 MRPS17 ZNF713 COX19 MIR197 GNAT2 MISP SHC2 PALM PRPF38B FNDC7 NBPF6 GNA12 MIR4789 WDR18 FRG1BP FKBP9P1 GAL AMPD2
PSRC1 MYBPHL ZNF890P CELSR2 SARS1 SORT1 ZNF716 STEAP1B STXBP3 WDR47 MIR4745 PLPPR3 MIR3187 PTBP1 PLPP2 TAF13 GSTM5 TESMIN CCZ1 CLCC1 AZU1 PRTN3 ELANE CFD SLC6A10P
ARID3A SSR3 KCNAB1-AS1 SHOX2 RSRC1 TPGS1 MIER2 CIMAP1D OTOL1 TMEM167B

Low copy number (378):
ATL2, TRPC3, LOC285074, CYP2A6, MS4A1, KLHL21, ZBTB48, CNGB1, DTNA, PLXND1, ITGAV, SHISA9, WDR4, LINC01098, GALNT13, KCNIP4, AKAP1, RNF126P1, ZNF623, IGLL3P, CRYBB2P1, ANK3, FAM131C, OTULIN, TNFRSF10C,
ANKH, MIR4637, DONSON, SON, METRNL, CEP72, CRYZL1, LINC01547, SUMO3, KRTAP10-1, KRTAP10-2, KRTAP10-3, TSPEAR-AS2, LRRC3-DT, LRRC3, KRTAP10-6, KRTAP10-4, KRTAP10-5, CFAP410, KRTAP12-2, KRTAP12-1, KRTAP10-8, KRTAP12-3, KRTAP10-9, KRTAP12-4,
KRTAP10-11, KRTAP10-10, GART, ATP5PO, SLC5A3, MRPS6, PKNOX1, NDUFV3, U2AF1, LINC00310, SMIM11, KCNE2, LINC00163, PICSAR, UBE2G2, CLCNKB, GSTA1, PFKL, AIRE, ICOSLG, GATD3, PWP2, IL10RB-DT, DNAJC28, IL10RB,
IFNAR2, LINC01548, IFNAR1, LINC00649, CBS, KIF26B, LOC100129027, OLIG1, IFNGR2, SLX9, ITGB2-AS1, ITGB2, TPSG1, LOC284837, RRP1, CSTB, SSR4P1, RRP1B, PDXK, DNMT3L, CNTNAP2, TMEM50B, CRYAA, CCDC138, SULT1C2,
SH3RF3-AS1, MIR4265, MIR4266, SPATC1L, FTCD, PCBP3, COL6A1, COL6A2, POFUT2, LOC642852, OLIG2, COL18A1-AS2, PPP2R2C, AGPAT3, KRTAP10-7, MYT1L, SOWAHC, SEPTIN10, CLIC6, RANBP2, GCC2, SULT1C4, SULT1C3, MTLN, SULT1C5P,
MCM3AP-AS1, LSS, PAXBP1-AS1, EPCIP, SYNJ1, KRTAP10-12, CFAP298, TRAPPC10, TRPM2, SIK1, LINC00160, CTAGE15, HMGN1, BRWD1-AS1, LOC100507334, MCM3AP, PHC2, ZNF362, MIR3605, ZSCAN20, LINC00159, CACNA1H, PAXBP1, EPCIP-AS1, TCP10L,
URB1-DT, SNORA80A, EVA1C, LINC00313, MIS18A, PTTG1IP, YBEY, DIP2A-IT1, TRIM62, AK2, AZIN2, TMEM54, HPCA, SH3BGR, HMGB4, TCAF1, LIMS1, B3GALT5-AS1, WWC3, HSPB7, MIR4760, LINC00319, URB1, MRAP, B3GALT5,
EPHA1-AS1, CBR1, SETD4, CHAF1B, CBR3, MORC3, IGSF5, C21orf58, LOC154761, PCNT, LINC00114, GET1, S100PBP, FNDC5, RNF19B, PSMG1, BRWD1, LCA5L, CSMD2-AS1, ADARB1, TCAF2, ITSN1, COL18A1-AS1, SOD1, SCAF4,
MIR802, DSCAM-AS1, RCAN1, SIM2, LINC01426, NHSL3, YARS1, S100B, DSCR4, DSCR8, DSCR10, SLC19A1, SH3RF3, TSLIG1, KRTAP19-8, RBBP4, CLCNKA, ZBTB8B, PCP4, SYNC, PIGP, ETS2, KCNE1, TSSK3, FAM229A,
BSDC1, LINC00323, PLAC4, MIR3197, DSCAM-IT1, KRTAP11-1, KRTAP21-2, KRTAP21-3, KRTAP21-1, KRTAP7-1, LINC00189, HUNK, ZBTB8A, GRIK1-AS1, DSCR9, TINAGL1, BACE2, EDAR, FAM167B, HDAC1, MARCKSL1, LINC00113, LINC01226, RSPH1, TFF1,
PEF1, PTPRG, FABP3, KRTAP8-1, LTN1, TRIM16, RUNX1-IT1, TFF3, TFF2, TMPRSS3, VPS26C, LOC100133286, TTC3, HCRTR1, EIF3I, MTMR9LP, CCDC28B, TMEM234, DCDC2B, IQCC, RIPPLY3, LCK, KCNJ15, RIPK4, LINC00111,
SERINC2, MX2, ZCCHC17, SNRNP40, KRTAP6-2, KRTAP6-1, KRTAP22-2, KRTAP20-1, KRTAP22-1, KRTAP6-3, KRTAP20-4, KRTAP20-3, KRTAP20-2, BACH1, KRTAP13-4, KRTAP13-3, KRTAP15-1, MAP3K7CL, USP16, CCT8, RWDD2B, KRTAP13-1, KRTAP23-1, KRTAP13-2, KRTAP27-1,
MIR4327, KRTAP26-1, CLDN17, NKAIN1, MIR4254, TMEM39B, ADAMTS1, PTP4A2, TXLNA, UMODL1-AS1, CYYR1, ZNF295-AS1, ZBTB21, COL16A1, KCNG2, LINC00314, LINC00479, LRP5L, KHDRBS1, KRTAP19-7, ADAMTS5, MIR4759, KRTAP19-5, KRTAP19-6, KRTAP19-4,
KRTAP19-1, KRTAP19-3, KRTAP19-2, HEMK2, KRTAP25-1, CLDN8, KRTAP24-1, LINC00307, SPOCD1, KPNA6, ADGRB2, LINC00161, LINC00515, MIR155, KCNJ6, LINC00112, OR2T2, MX1, SLC37A1, ATP5PF, GABPA, MRPL39, LINC00158, MIR155HG, CARMIL1,
PRMT2, DYRK1A, GRID2, JAM2, DOP1B, NPHP1, MECR, SNORD103C, PUM1, SDC3, PRDM15, FAM3B, DUS4L, PRKAR2B, HBP1, LINC02903, TMEM200B, LAMB1, SNORD103A, SNORD103B, DNAJB9, THAP5, DLD, CBLL1, ABCG1,
SLC26A4-AS1, UGT2B11, UMODL1
